# purine nucleotide biosynthetic process

Organism: Pseudomonas aeruginosa PAO1
Source: Gene Ontology annotations
Aspect: biological process
Evidence codes: IBA biological aspect of ancestor; IEA electronic annotation

The chemical reactions and pathways resulting in the formation of a purine nucleotide, a compound consisting of nucleoside (a purine base linked to a deoxyribose or ribose sugar) esterified with a phosphate group at either the 3' or 5'-hydroxyl group of the sugar.

Genes annotated directly (4):
- prs (ribose-phosphate pyrophosphokinase): involved in, IBA
- purL (phosphoribosylformylglycinamidine synthase): involved in, IBA; IEA
- purM (phosphoribosylformylglycinamidine cyclo-ligase): involved in, IBA
- purF (amidophosphoribosyltransferase): involved in, IBA

Genes annotated directly: involved in, IEA (5):
- guaB (inosine 5'-monophosphate dehydrogenase)
- purC (phosphoribosylaminoimidazole-succinocarboxamide synthase)
- purA (adenylosuccinate synthetase)
- guaA (GMP synthase)
- purH (bifunctional phosphoribosylaminoimidazolecarboxamide formyltransferase/IMP cyclohydrolase)

Further genes annotated to more specific terms (49):
PA4645, apt, PA4917, purB, nadE, purD, cyaA, PA1572, PA2428, PA1211, amn, PA5298, PA3505, atpF, PA1944, nadB, adk, purU1, atpG, ndk, purE, PA4149, PA3516, purT, pncB2,
PA1697, purK, atpD, PA0141, atpA, purU2, pvdF, nadA, fliI, nadD, spoT, atpB, atpH, PA3088, PA1345, cyaB, pncB1, purN, atpE, atpC, nadC, kynU, PA3517, gmk

Identifier: GO:0006164
Synonyms: purine nucleotide anabolism; purine nucleotide biosynthesis; purine nucleotide formation; purine nucleotide synthesis
Parent terms: is a purine nucleotide metabolic process; is a nucleotide biosynthetic process; is a purine-containing compound biosynthetic process
Child terms with annotated genes: NADP+ biosynthetic process (3); purine ribonucleotide biosynthetic process (44); NAD+ biosynthetic process (10); purine nucleotide salvage (8)
